# G1/S transition of mitotic cell cycle

Organism: Mus musculus
Source: Gene Ontology annotations
Aspect: biological process
Evidence codes: IBA biological aspect of ancestor; IDA direct assay; IEA electronic annotation; IMP mutant phenotype; ISO sequence orthology; ISS sequence or structural similarity; NAS non-traceable author statement; TAS traceable author statement

The mitotic cell cycle transition by which a cell in G1 commits to S phase. The process begins with the build up of G1 cyclin-dependent kinase (G1 CDK), resulting in the activation of transcription of G1 cyclins. The process ends with the positive feedback of the G1 cyclins on the G1 CDK which commits the cell to S phase, in which DNA replication is initiated.

Genes annotated directly (50):
- Abcg2 (ATP binding cassette subfamily G member 2 (Junior blood group)): acts upstream of or within, IMP (occurs in progenitor cell) PMID:23136123; IMP (occurs in heart) PMID:23136123
- Anp32b (acidic nuclear phosphoprotein 32 family member B): acts upstream of or within, ISO PMID:11162633
- Cables1 (CDK5 and Abl enzyme substrate 1): acts upstream of or within, TAS PMID:10873625
- Cacul1 (CDK2 associated, cullin domain 1): involved in, ISS; IBA; IEA; ISO
- Camk2a (calcium/calmodulin-dependent protein kinase II alpha): acts upstream of or within, IMP PMID:12660151 | involved in, IEA
- Camk2b (calcium/calmodulin-dependent protein kinase II, beta): acts upstream of or within, IMP PMID:12660151 | involved in, IEA
- Camk2d (calcium/calmodulin-dependent protein kinase II, delta): acts upstream of or within, IMP PMID:12660151 | involved in, IEA
- Camk2g (calcium/calmodulin-dependent protein kinase II gamma): acts upstream of or within, IMP PMID:12660151 | involved in, IEA
- Ccna2 (cyclin A2): involved in, NAS PMID:1312467; IBA
- Ccnd1 (cyclin D1): acts upstream of or within, IDA PMID:16176978; ISO | involved in, NAS PMID:7603984; ISS; IBA; IEA; 1 more
- Ccnd2 (cyclin D2): acts upstream of or within, ISO | involved in, NAS PMID:7603984; IBA; ISO; IEA
- Ccnd3 (cyclin D3): acts upstream of or within, ISO | involved in, NAS PMID:7603984; IBA; ISO
- Ccne1 (cyclin E1): involved in, IBA; IEA; ISO
- Cdc25a (cell division cycle 25A): involved in, ISO
- Cdk1 (cyclin dependent kinase 1): involved in, NAS PMID:1312467; IEA; ISO
- Cdk2 (cyclin dependent kinase 2): acts upstream of or within, IDA PMID:12970171
- Cdk4 (cyclin dependent kinase 4): involved in, NAS PMID:7603984; IEA; ISO
- Cdk6 (cyclin dependent kinase 6): involved in, ISO
- Cdkn1b (cyclin dependent kinase inhibitor 1B): involved in, IDA PMID:8534916
- E2f5 (E2F transcription factor 5): acts upstream of or within, TAS PMID:9553039
- Eif4ebp1 (eukaryotic translation initiation factor 4E binding protein 1): involved in, ISO
- Gpr132 (G protein-coupled receptor 132): acts upstream of or within, IDA PMID:9770487 | involved in, IBA
- Hinfp (histone H4 transcription factor): involved in, ISS; IEA; ISO
- Hspa8 (heat shock protein family A (Hsp70) member 8): involved in, IEA
- Id4 (inhibitor of DNA binding 4): acts upstream of or within, IMP (occurs in cerebral cortex) PMID:15469968
- Iqgap3 (IQ motif containing GTPase activating protein 3): acts upstream of or within, IMP (occurs in mammary gland epithelial cell) PMID:18604197
- Itgb1 (integrin beta 1 (fibronectin receptor beta)): acts upstream of or within, IMP (occurs in chondrocyte) PMID:12957148
- Lats2 (large tumor suppressor 2): involved in, IDA PMID:15343267; IBA; IEA; ISO
- Mnat1 (menage a trois 1): involved in, ISO; IEA
- Myb (Myb proto-oncogene, transcription factor): acts upstream of or within, IMP PMID:12660151
- Myc (Myc proto-oncogene, bHLH transcription factor): involved in, ISS; ISO
- Nasp (nuclear autoantigenic sperm protein (histone-binding)): involved in, IDA PMID:16728391
- Nfatc1 (nuclear factor of activated T cells, cytoplasmic, calcineurin dependent 1): acts upstream of or within, IMP PMID:12660151
- Phf8 (PHD finger protein 8): involved in, ISS; IEA; ISO
- Pias1 (protein inhibitor of activated STAT 1): involved in, ISO; IEA
- Pim2 (Pim2, proto-oncogene, serine/threonine kinase): involved in, ISS; IEA; ISO
- Plk2 (polo like kinase 2): involved in, ISS; IBA; IEA; ISO
- Plk3 (polo like kinase 3): involved in, ISS; ISO
- Ppp3ca (protein phosphatase 3, catalytic subunit, alpha isoform): acts upstream of or within, IMP PMID:12660151
- Rb1 (RB transcriptional corepressor 1): acts upstream of or within, IMP PMID:15831459
- Rbbp8 (retinoblastoma binding protein 8, endonuclease): acts upstream of or within, IMP PMID:15831459
- Rgcc (regulator of cell cycle): acts upstream of or within, ISO PMID:11687586
- Rhou (ras homolog family member U): acts upstream of or within, IDA PMID:11459829
- Rps6 (ribosomal protein S6): acts upstream of or within, IMP PMID:10856218
- Skp2 (S-phase kinase-associated protein 2): acts upstream of or within, IDA PMID:10790373 | involved in, IEA
- Spdya (speedy/RINGO cell cycle regulator family, member A): involved in, ISS; IBA; IEA; ISO
- Taf10 (TATA-box binding protein associated factor 10): acts upstream of or within, IMP PMID:10469660
- Tcf19 (transcription factor 19): acts upstream of or within, IMP (occurs in type B pancreatic cell) PMID:23860123
- Trim71 (tripartite motif-containing 71): involved in, IMP PMID:22735451
- Usp37 (ubiquitin specific peptidase 37): involved in, ISS; IBA; ISO

Genes annotated directly: involved in, IBA (17):
Usp26, Ccng1, Ccnj, Ccnb2, Ccnf, Usp29, Ccni, Ccng2, Ccnb3, Ccna1, Lats1, Ccno, Fbxo43, Ppp6c, Ccne2, Ccnb1, Ccnjl

Genes annotated directly: involved in, IEA; ISO (6):
Acvr1b Pole Rps6kb1 Rcc1 Eif4e E2f3

Genes annotated directly: acts upstream of or within, ISO (5):
Ambra1 Fbxw7 Gsk3b Rbx1 Usp38

Complexes and other annotated entities (4):
- Cyclin D3-CDK4 complex: involved in, NAS PMID:7603984
- Cyclin D1-CDK4 complex: involved in, NAS PMID:7603984
- Cyclin A2-CDK1 complex: involved in, NAS PMID:1312467
- Cyclin D2-CDK4 complex: involved in, NAS PMID:7603984

Identifier: GO:0000082
Parent terms: is a mitotic cell cycle phase transition; is a cell cycle G1/S phase transition
